Organism: Homo sapiens
Source: MSigDB 2026.2.Hs, GO biological process

Members (408):
ATP2A2, ANO9, PDGFRB, TRPC3, CALM2, PACSIN3, UBR3, CSN2, TRPV6, GRIN3B, GPR35, MAIP1, ATP2B2, CATSPER2, PLN, CTNNB1, PLA2G1B, CACNA2D4, PRKACA, CD19, RAMP1, TRPM7, OPRM1, CHRND, CALML3,
ATP1A2, IL13, NCS1, CACNG3, CHRNB3, CLIC2, CHRNE, TMBIM6, GRM7, JPH3, HTR3D, CACNG4, GP1BB, CHRNA2, INPP5K, PPP3CB, G6PD, CRHR1, TMEM38A, FMR1, LILRB1, BIN1, CACNA1C, MIR93, ORAI3,
SLC24A2, CHRNA10, GP9, STRIT1, ATP2B3, PKD1L2, PANX3, TRPC5, PKD1L1, CYP27B1, CATSPER1, MYLK, CACNA1D, CXCL11, GSTM2, PDE4B, WNT3A, NOL3, TSPO, PLCB4, EPPIN, ATP2A1, PPP3CA, CCL3, SRL,
ITPR3, IBTK, FCRL3, F2R, RGS4, ADRA2A, CACNA1S, TSPAN18, GRIN3A, CACNA2D1, P2RX1, PDPK1, ISL1, LGALS3, CEMIP, CHRNA6, CASQ2, DIAPH1, TRPM6, NPPA, EPO, TMEM37, CACNG7, CCL2, MIR328,
TRPV1, WFS1, MS4A1, F2, TPT1, MICU1, P2RX4, EDN1, CHRFAM7A, CAMK2G, PKDREJ, HOMER3, CD84, FGF2, TRPC7, TRDN, CHRNA5, GNAI2, MCOLN1, PKD2L2, PPP3CC, GRIN2B, DHRS7C, TRPV2, SEMG1,
EPB41, HTR3B, CHRNA4, F2RL3, TLR9, TMEM38B, HTR2B, CALM3, P2RX6, PRNP, HES1, CCL19, P2RX2, STIMATE, TMEM165, GRINA, CBARP, GP5, SUMO1, CACNA2D3, CACNA1I, TMC2, TRPM3, CATSPER3, ATP2B4,
MRLN, GHITM, PLCG2, GCG, CACNG5, SESTD1, DDIT3, SRI, HOMER2, TRPM2, FASLG, LETM1, AFG3L2, STIM1, RGS9, STIM2, RAMP3, SELENON, PLCB2, TMX1, TRPM5, WNK3, SARAF, MCHR1, ADORA2A,
SCN11A, CACNA1G, MIR499A, ORAI2, MIR200C, CHRNB1, HTR2C, FAIM2, MIR424, CNGA1, CACNA2D2, PML, CACNG6, CATSPER4, FKBP1C, CHRNA7, TRPM4, CACNG1, LCK, CALM1, CRACR2B, MCOLN3, NPSR1, MCU, P2RX3,
CALCRL, SLC24A4, KCNN4, ORAI1, HCRT, MIR1-1, ANXA6, MCUB, ITPR2, CACNB4, ITGB3, CASR, OPRD1, LPAR3, TRPV3, CACNB3, CACNG2, TRPC4, CNGA2, LETM2, CCL4, ERO1A, YWHAE, HOMER1, CXCL12,
DMD, ATP1B1, CALHM2, MCOLN2, SLC8A2, CNGB1, CAV3, PLCB3, BDKRB1, CACNA1B, PLCE1, GPM6A, SLC8A3, CACHD1, KCNK16, SLC25A23, RAMP2, CACNA1F, PLCG1, LACRT, CACNB1, ATP2A3, CALCA, CDH23, TRPV5,
CCL21, CACNA1H, GRIN2A, NTSR1, SLC3A2, APLNR, P2RX5, MIR133A1, CRACR2A, ATP2C2, ATP2C1, CX3CL1, CACNG8, FFAR1, CXCL10, GPER1, ANO6, GRAMD2A, SLC24A5, SPG7, PTPRC, NOS1AP, CHRNA3, CAPN3, TMBIM1,
PSEN2, CCR5, TMCO1, PLCH2, HSPA9, EFHB, MIR208A, CHRNG, TMEM65, XCL1, CCL5, SLC24A3, LILRB2, SMDT1, TOR2A, DRD1, STC1, PLCB1, SLC30A1, TRPC4AP, FKBP1B, PLPP4, PSEN1, JPH2, CAV1,
UBASH3B, MCUR1, ATP2B1, CHRNA9, MICU2, SLC8B1, ADCYAP1R1, RYR1, SLN, CXCR3, CNGA4, HTR3E, HTR3C, PPP3R1, RYR2, JPH4, FLNA, SLC35G1, GSTO1, SLC24A1, MIR21, JPH1, HTR2A, PDE4D, ITGAV,
EDNRA, EDNRB, PLCL1, FYN, VDAC1, CREB3, TRPM1, NOS1, TRPM8, PKD2L1, EGF, DRD2, CHRNA1, CAMK2B, PLCL2, CUL5, GRIN2D, SEC61A1, UCN, CCL8, AKAP6, TGFB1, GRIN1, APP, TRPC1,
PPP3R2, TRPV4, SLC30A10, CAMK2D, LYN, P2RX7, GRIN2C, PKD1, CACNB2, ANK2, LILRA2, GCK, CCR1, CASQ1, CHRNB2, CHRNB4, GAS6, TMBIM4, PMPCB, TMC1, UCP2, RYR3, CD4, TRPC6, UBQLN1,
CCR7, AKAP5, PTK2B, TPCN2, CALHM1, HTR3A, CACNA1E, P2RY6, ITPR1, TRPA1, GRM6, GP1BA, CHERP, NALCN, LILRA5, PANX1, ASPH, MIR208B, MIR34A, FKBP1A, BCL2, SLC8A1, PKD2, PLCH1, PKD1L3,
CXCL9, SNCA, CAMK2A, PDGFB, MICU3, THY1, CACNA1A, HRC

Gene list: GOBP_CALCIUM_ION_TRANSPORT
calcium ion transport
Exact source: GO:0006816
